NONHSAG034831
Homo sapiens, miEAA, NPInter mature

microRNAs (3):
hsa-miR-340-5p, hsa-miR-6835-3p, hsa-miR-216a-3p
